# NCIH69 LUNG

Organism: Homo sapiens
Source: Enrichr library Cancer Cell Line Encyclopedia
Set type: genes highly expressed in a cancer cell line relative to other lines
Resource: https://portals.broadinstitute.org/ccle/home

Genes (405):
GRIA1, ANKRD7, CKM, DRD2, DCDC1, PKIB, SP8, LRP2, CHODL, FAT3, AGR3, NHLH2, TRIM9, SV2B, CHN2, KIF5C, DACH2, TMEM74, TPH1, SEZ6, CABP7, QRFPR, CHRNA3, ERICH5, DENND5B,
PTGER3, SLC35D3, LOC100506425, SMOC1, LINC00242, SPOCK3, DLK1, STXBP5L, CAPRIN2, KLHL32, ISL1, CEP41, PHYHIPL, TMEM176A, LOC100506660, SNORD114-3, ADGRF5, GRP, PCDH9, OR51E2, SP7, OMD, SULT1E1, SSTR1, CACNA1A,
XK, GALNT16, MEP1B, DLX3, KCTD16, CDH12, RALGAPA2, RELN, RIC8B, SH3GL2, SERGEF, TXLNB, FSTL4, ROBO2, HCN3, MTMR7, CLTCL1, UNC79, CIMIP1, RXRG, CLDN5, CDK5R2, PWRN1, GPR83, SLC4A8,
ARHGAP36, GNAZ, RASSF9, SLF1, RP1-177G6.2, CYP21A2, PAX4, KIRREL3, SCGB2A1, LOC100134361, CCM2L, ASXL3, SYTL4, RASL10B, ABCC8, LOC100505974, MICAL2, NCAM2, HTR3A, KCND2, ELAPOR1, RAB39A, UNC5A, DDX11, NEUROG2,
MYRIP, SIX3, CLIC6, MIR7-3HG, LOC723809, SSTR2, PPP4R4, CNTN3, FUT9, LOC100506126, GLB1L3, OFCC1, PACRG, NR2F1, FNDC5, ADAM22, BRINP1, MBD2, WNT16, KRTAP1-3, ANKRD35, LOC642924, PCDH8, SLC18A2, ARHGAP20,
PCSK1, FOXP2, NOL4, LRRTM1, KCNQ3, GUCY1B2, AKAP5, CTNNA2, AUTS2, SMAD9, AK7, PDE8B, SLC25A25, LDB3, SOX2, SOWAHA, CNGA3, LOC730236, AACSP1, DYM, ADGRV1, HPCA, SYTL5, NRTN, DISP2,
ZIC5, LOC100128361, GAS2, HUS1B, PHF14, LGR6, TMEM145, KLHDC8A, CFAP92, MS4A8, MYCNOS, JAKMIP2, PLD5, LOC100505760, ELAVL3, GAD2, PPEF1, BTBD17, SLITRK4, ZMAT4, LINC01551, KCNA1, PTH, EMX2OS, PCSK2,
TRMT9B, FAM184A, TPPP3, BDP1, RAB3C, FABP7, ANO4, FGF14, DPY19L2, IGSF9, COLCA1, CDO1, LOC401134, SCGN, PRIMA1, LIN7A, LOC145837, NELL1, DYNC1I1, LOC100507560, SCN1A, LOC100652904, CAMK2B, ELP1, ODAD1,
MIR9-2HG, SACK1F, HMGB3P1, GAREM1, SDK1, RADIL, CCDC59, TAGLN3, ASCL1, KLHL14, SYT4, MED27, GLYATL1, REC8, ESRRG, GJA4, SNCAIP, DCC, DCX, MTURN, IPO8, H2AP, CDKAL1, LOC100506108, ARHGAP19-SLIT1,
MYCN, EWSAT1, PEG3, SLC18A1, GABBR2, GNG8, LHX9, DDC, MEGF11, REPS1, ARB2A, DLX6, RIPPLY3, HERC2, LRP1B, LOC100652972, LRRC4C, LOC284837, LOC100507353, GRM4, TENM1, GPR63, PMCHL2, SLC17A6, LRRC10B,
CUX2, DEUP1, KRT9, ELAVL2, ATOH7, MTCL3, BAALC-AS2, RALYL, VWA5B2, LINC00588, NKAIN2, CALB1, LOC100505894, BEST3, RNF217-AS1, DAND5, CHRM4, RFX3, CLXN, MYO3A, SLN, GRIA2, FILIP1, ACTL6B, CDIN1,
KCNC1, ST18, TEX9, BPIFC, CDH8, FRRS1L, LINGO2, DGKB, MAPK8IP1, BHLHE22, LMO1, LOC100506088, LOC100505978, GGACT, NGB, AMN1, KCNC2, DTNA, ZDHHC22, DLG2, MRAP2, CEP152, RCOR2, LINC01549, NTS,
HEPACAM2, LPGAT1, CACNA1E, MMP26, FOXN4, NEUROD4, ADH1C, CAMKV, PEG3-AS1, STMN2, RGS7BP, NPTXR, CNTN1, EGFEM1P, LOC389332, CARTPT, DLX5, CHST9, CSTF3, NRSN1, LOC100506247, ACSL6, ZNF620, TCF24, AHI1,
NECAB1, EYA1, CDH7, CCDC34, TMOD2, PALM2AKAP2, KCNB2, AMPH, ASB15, ST8SIA5, TMEM132E, PCDH19, JHY, GREB1L, RPRM, GKAP1, PPFIA2, NR2E3, SLC26A7, SCAPER, ANKRD6, RASL11B, CSMD3, INPPL1, ISM1,
LOC400654, CBLN1, EBF2, KCNMB2, INSM1, CELF4, TMEM132C, CCDC39, KCNH3, MPPED1, ELAVL4, CNMD, RHBDL3, PIPOX, SYNGR4, DDX25, PCCA, LOC643201, CRB1, CLCA4, KCNH8, CHGB, LOC284294, CDC20B, TMEM178A,
QSOX2, TSHR, LUZP2, SCG3, ADHFE1, LOC100507043, MELTF-AS1, MPPED2, CALN1, DSCAM, PAK3, LOC728052, HEY2, CPLX2, DACT1, SCGB1D2, LOC641518, ZNF713, PTPRD, EFHC2, EMX2, RNF183, RCAN2, COL2A1, FAM171B,
MAPK4, KIAA0087, CCNO, L3MBTL4, GADD45G
